CCPG1
Homo sapiens, miEAA, miRTarBase mature

microRNAs (31):
hsa-miR-1178-3p, hsa-miR-16-5p, hsa-miR-187-3p, hsa-miR-30a-5p, hsa-miR-3160-3p, hsa-miR-335-5p, hsa-miR-345-5p, hsa-miR-3622a-3p, hsa-miR-3622b-3p, hsa-miR-377-5p, hsa-miR-4256, hsa-miR-4257, hsa-miR-4282, hsa-miR-4487, hsa-miR-4524a-3p, hsa-miR-455-3p, hsa-miR-4632-3p, hsa-miR-4768-3p, hsa-miR-5010-3p, hsa-miR-558, hsa-miR-6086, hsa-miR-617, hsa-miR-6499-3p, hsa-miR-6505-3p, hsa-miR-6516-5p,
hsa-miR-665, hsa-miR-6765-3p, hsa-miR-6774-3p, hsa-miR-6840-3p, hsa-miR-6847-3p, hsa-miR-759
